multimerin complex
Canis lupus familiaris, Gene Ontology annotations

Glycoprotein complex of the C1q/TNF superfamily involved in cell adhesion. A homotrimer that will combine to form supramolecular Multimerin structures.

Identifier: GO:1990972
Parent terms: is a protein complex involved in cell-matrix adhesion; is a extracellular protein-containing complex; part of elastic fiber
Aspect: cellular component
Evidence codes: IEA electronic annotation

Genes annotated directly (1):
- MMRN1 (multimerin 1): part of, IEA
